Gene set: Conjunctival melanoma
Species: Homo sapiens
Database: Enrichr library Rare Diseases GeneRIF Gene Lists
Set type: genes associated with a disease
Resource: https://www.ncbi.nlm.nih.gov/gene/about-generif

Genes (27):
CFLAR, VEGFA, KYAT3, PDGFRA, KIT, BRAF, VEGFC, TKTL1, EIF1AX, KYAT1, PTEN, CDKN2A, NRAS, PTGS2, GNAQ, CTNNB1, TERT, BAP1, AADAT, HMGB1, SDHD, CSPG4, PRAME, RPS6KB1, AKT1,
CD274, GNA11
